NONMMUG010180
Mus musculus, miEAA, NPInter mature

microRNAs (2):
- mmu-miR-452-3p
- mmu-miR-682
